Organism: Drosophila melanogaster
Source: Alliance of Genome Resources disease annotations
Evidence codes: IEA electronic annotation

Associated genes (1):
- osa (osa): implicated via orthology, IEA based on ARID1A (Hsa)

Disease: ovarian clear cell carcinoma
An ovarian carcinoma that has material basis in cells with clear cytoplasm and glycogen secreting hob nail cells.
Identifier: DOID:0050934
Parent terms: is a ovarian carcinoma
